# DPF3 (double PHD fingers 3)

Organism: Homo sapiens
Source: ChEA3 tissue library, ovary
Content: genes co-expressed with the factor in samples of this tissue

Co-expressed genes (300):
AC098817.5, OR7E41P, AC098824.6, PA2G4P2, SDHCP4, OR8K4P, RP11-549B18.3, Z95114.7, ARHGAP42P2, SUPT20HL2, RP11-43P8.2, RP5-1059H15.1, HMGB3P2, AC115617.2, VDAC2P1, UBE2V2P3, GOLGA6L10, CDK2AP2P2, PTGES3P1, SPATA17, CTD-2207L17.1, AC018865.5, HNRNPA3P10, OR13Z1P, UGT1A2P,
RP11-340I6.5, GUCY2GP, CCNG1P1, TPM3P2, AZGP1P2, LGALS9DP, AC002519.6, AC096664.2, ADAM24P, PTMAP5, OR52L1, AC007325.1, KY, RP11-548K12.2, NANOGP4, RP11-472F14.4, FBXW11P1, RPL6P30, RPLP1P13, AC017035.2, LRRC37A14P, KRT18P8, ADAM20, KARS1P1, CHORDC2P,
ZCCHC4, RPL23AP3, FCHSD1, ZNF511, KPRP, BCL2L10, CH17-78J1.1, DUX4L35, KRR1P1, ZNF540, CTD-2651B20.4, HSPA8P4, AC007229.3, IL18RAP, CCT8P1, GLDCP1, TTC36, GBA3, RPL21P5, RP11-119H12.1, RP11-1267H10.2, SLC31A1P1, RP11-576C12.1, CD300C, YRDCP2,
MBL1P, POU4F1, XXBAC-B476C20.11, PTGIR, HNRNPA1P66, MTCO3P40, YRDCP1, RGN, SMUG1P1, AL135787.1, SNX19P2, BP-21201H5.1, ANKRD55, RAD23BP1, PPP1R27, IGKV1-8, AC092881.1, SLC38A11, GKAP1, INSYN2B, SNHG28, WDSUB1, IGKV1-13, AC005795.1, GCKR,
CYP4F27P, RP11-718B12.1, NAT1, LIPT1, RP5-1099C19.2, RP11-667M19.9, SPAG16, SMPDL3A, MASP1, RP5-860F19.8, CCDC83, CIBAR1P2, HINT1P1, CKS1BP6, CEP85L, STK24, MTATP8P2, GDPD4, DPEP2, RP11-506H20.2, CRHR2, CT45A2, AP000568.2, TMPRSS9, RGS13,
KCNJ5, OR7G3, TUBBP10, KCNK17, RP11-51L5.7, CTD-2370N5.3, TLNRD1, RBBP4P1, RP11-206F17.2, CHMP4BP1, GYS2, SYT9, RP11-813P10.2, ZNF157, RP5-1022E24.6, RP11-39C10.1, DDX28, PZP, CCDC91, AF111168.1, XXBAC-BPG116M5.17, PLGLB1, HINT1, AC069368.3, CLCN4,
HMGB1P26, RP11-401N16.2, PDLIM1P4, PLA2G10, RP11-2H8.3, AC006946.12, RP11-244E17.1, PCDHA9, SOWAHB, EIF4BP2, CYP2B7P, ELAVL3, PRR13P5, NIF3L1, KLKB1, MOGAT1, EIF4A1P7, SHBG, RP11-495P10.10, HLA-DRB6, BEST3, RP11-745O10.4, CLTRN, XPNPEP3, ALOX12,
RSL24D1P1, TRGV8, GLIPR1L1, AIPL1, PNPLA3, AKR1C8, DRD1, RP4-756H11.5, ZNF467, GREM2, RP11-781E19.1, TAGLN2P1, GPR75, FRRS1, AL078584.1, TPT1P9, NEK1, MCU, PRDM10, RP11-616K22.1, AGGF1, DDX50P1, HOATZ, UBE2V1P1, KLHL3,
HTR4, HSPA8P7, MPPED1, CFHR4, CENPBD1P, TRDMT1, RP1-95L4.2, KRT18P7, CYP4F2, SERPINC1, HNF4G, GHRL, APOM, ANKRD53, SNX31, AMT, MGP, G6PC1, RP11-181C21.4, RPF2P1, PINLYP, GRK5, ERP44, AC006486.9, RBBP5,
WNT5A, RP11-112J1.1, LIMK2, ZNF582, RP11-15H20.8, ARHGAP25, SLCO4C1, IYD, RP11-267J23.4, ZNF697, RRP8, FLG2, CCL15-CCL14, ZG16, ACOT1, SLC4A8, PIWIL2, MDP1, FMO3, LDHAP2, RCN1P2, DDX53, GOLGA6C, PON1, NPM1P19,
PNMA2, TMC3, ZNF45, CAGE1, F11, FABP1, KBTBD7, ANTXRLP1, GLYATL1, RAET1G, CD96, TJAP1, CLSTN3, ZNF784, HPD, ZNF8-ERVK3-1, F9, PRPF18, FAM90A17, RPS3P2, SLC7A14, HNRNPA1P39, TMEM131L, GPLD1, LEAP2,
CTD-2006C1.10, GTF2H1, MIA2, F2RL3, GLULP3, ORM2, LGALSL, AKR1A1, CENPCP1, TET2, CCDC152, FOXF1, ADRA2B, CH17-5A7.1, APBB2, CLRN3, PPIL2, ZNF197, FNDC5, LENG1, SUMO2P1, PRR34, ZNF587B, FAH, OR51A2
